Organism: Drosophila melanogaster
Source: FlyBase phenotype annotations (phenotypic class, or the anatomical structure affected)

Genes whose perturbation gives this phenotype (3):
- vnd (ventral nervous system defective): vnd<D38> PMID:11874912
- D (Dichaete): D<87> PMID:11874912
- SoxN (SoxNeuro): SoxN<GA1192> PMID:12183372

Phenotype: neuroblast NB4-1
Neuroblast that delaminates at S3 in the medial column and produces the transverse nerve motor neuron, as well as a variety of interneurons (Schmid et al., 1999). In the embryo, one of these cells can be found in each hemisegment from S1-A9 (Birkholz et al., 2013; Urbach et al., 2016). In the larva, it resumes proliferation in all thoracic segments (Lacin and Truman, 2016). The neurons that develop from this neuroblast after larval hatching form postembryonic lineage 14 (Lacin and Truman, 2016).
Identifier: FBbt:00001397
Synonyms: lineage 14 neuroblast; lineage NB4-1 neuroblast; NB 14; neuroblast 14; neuroblast NB4-1
Parent terms: is a stage 3 neuroblast; is a segmentally-repeated neuroblast
